Relations of Homo sapiens HOOK2 in curated interaction databases, through Pathway Commons

HOOK2 interacts with ABLIM1 (IntAct/BioGRID/HPRD) [PMID 16189514]; AIRIM (IntAct/BioGRID) [PMID 32296183]; AKTIP (IntAct/BioGRID/HPRD) [PMID 16189514, 18799622, 23414517, 26186194, 28514442, 31515488 and 4 more]; ALB (IntAct) [PMID 34882091]; ALDH3A2 (IntAct/BioGRID) [PMID 26186194, 28514442, 33961781]; ALMS1 (IntAct) [PMID 34882091]; ANKRD11 (IntAct/BioGRID) [PMID 24722188, 32296183]; ANKRD26 (IntAct) [PMID 34882091]; ANKRD28 (IntAct) [PMID 34882091]; ANKRD36BP1 (IntAct/BioGRID) [PMID 25416956]; AP1M1 (IntAct/BioGRID) [PMID 25416956, 32073997, 32296183]; AP2M1 (IntAct/BioGRID) [PMID 32073997]; AP3S1 (IntAct) [PMID 34882091]; AP4E1 (IntAct/BioGRID) [PMID 32073997]; AP4M1 (IntAct/BioGRID) [PMID 32073997]; APC (IntAct) [PMID 34882091]; APEX2 (IntAct/BioGRID/HPRD) [PMID 16189514]; ARF1 (IntAct) [PMID 34882091]; ARF3 (IntAct) [PMID 34882091]; ARHGAP29 (IntAct) [PMID 34882091]; ATG5 (IntAct/BioGRID) [PMID 32296183]; ATP2C1 (IntAct) [PMID 34882091]; B4GALT2 (BioGRID) [PMID 33961781]; BAD (IntAct/BioGRID) [PMID 31980649]; BICD1 (IntAct) [PMID 34882091].
HOOK2 interacts with BTNL9 (BioGRID) [PMID 33961781]; BYSL (IntAct/BioGRID) [PMID 32296183]; C2CD3 (IntAct) [PMID 34882091]; CABP2 (IntAct/BioGRID) [PMID 32296183]; CBX8 (IntAct/BioGRID) [PMID 32296183]; CCDC138 (IntAct) [PMID 34882091]; CCDC14 (IntAct) [PMID 34882091]; CCDC18 (IntAct) [PMID 34882091]; CCDC187 (BioGRID) [PMID 32296183]; CCDC198 (IntAct/BioGRID) [PMID 32296183]; CCDC33 (IntAct/BioGRID/HPRD) [PMID 16189514]; CCDC88A (IntAct) [PMID 34882091]; CCDC88C (IntAct) [PMID 34882091]; CCP110 (IntAct) [PMID 34882091]; CCSER2 (IntAct) [PMID 34882091]; CDK18 (IntAct/BioGRID) [PMID 32296183]; CDKN1A (IntAct/BioGRID) [PMID 32296183]; CENPE (IntAct) [PMID 34882091]; CENPJ (IntAct) [PMID 34882091]; CEP131 (IntAct) [PMID 34882091]; CEP135 (IntAct) [PMID 34882091]; CEP152 (IntAct) [PMID 34882091]; CEP162 (IntAct) [PMID 34882091]; CEP164 (IntAct) [PMID 34882091]; CEP192 (IntAct) [PMID 34882091].
HOOK2 interacts with CEP250 (BioGRID) [PMID 23443559]; CEP290 (IntAct) [PMID 34882091]; CEP295 (IntAct) [PMID 34882091]; CEP350 (IntAct) [PMID 34882091]; CEP55 (IntAct) [PMID 34882091]; CEP85 (IntAct) [PMID 34882091]; CEP89 (IntAct) [PMID 34882091]; CEP95 (IntAct/BioGRID) [PMID 32296183]; CEP97 (IntAct) [PMID 34882091]; CETN1 (BioGRID) [PMID 33961781]; CFTR (IntAct) [PMID 26618866]; CGNL1 (IntAct) [PMID 34882091]; CHRM3 (IntAct/BioGRID) [PMID 28514442, 33961781]; CNGA4 (BioGRID) [PMID 33961781]; CNTROB (IntAct) [PMID 34882091]; COMTD1 (BioGRID) [PMID 33961781]; CSNK1E (IntAct) [PMID 34882091]; CSPP1 (IntAct) [PMID 34882091]; CTNNB1 (IntAct) [PMID 34882091]; CUL3 (BioGRID) [PMID 21145461]; CWF19L2 (IntAct/BioGRID) [PMID 25416956, 32296183]; CXCR4 (BioGRID) [PMID 33961781]; CYLD (IntAct) [PMID 34882091]; CYTH4 (IntAct/BioGRID) [PMID 32296183]; D2HGDH (BioGRID) [PMID 33961781].
HOOK2 interacts with DCD (IntAct) [PMID 34882091]; DCX (IntAct/BioGRID) [PMID 32296183]; DDOST (IntAct) [PMID 34882091]; DDX41 (IntAct) [PMID 34882091]; DDX6 (IntAct/BioGRID) [PMID 32296183]; DHFR (IntAct) [PMID 34882091]; DNAJC21 (IntAct) [PMID 34882091]; DUSP13A (BioGRID) [PMID 25416956]; DUSP13B (IntAct/BioGRID) [PMID 25416956]; DYNC1H1 (IntAct) [PMID 34882091]; DYNC1LI1 (IntAct) [PMID 34882091]; DYNC1LI2 (IntAct) [PMID 34882091]; DZIP1 (IntAct) [PMID 34882091]; E2F1 (BIND) [PMID 12808131]; ECD (IntAct) [PMID 34882091]; ECHS1 (IntAct) [PMID 34882091]; EDC3 (IntAct) [PMID 34882091]; EFNB1 (BioGRID) [PMID 33961781]; EGFR (BioGRID) [PMID 23956138]; EIF3D (IntAct/BioGRID) [PMID 32296183]; ENKD1 (IntAct/BioGRID) [PMID 32296183]; ENTR1 (IntAct) [PMID 34882091]; EPHA1 (IntAct/BioGRID) [PMID 28514442, 33961781]; EPS8 (IntAct/BioGRID/HPRD) [PMID 16189514]; EXOC4 (IntAct) [PMID 34882091].
HOOK2 interacts with EXPH5 (IntAct) [PMID 34882091]; F2RL1 (BioGRID) [PMID 33961781]; FAM107A (IntAct/BioGRID/HPRD) [PMID 16189514]; FAM110A (IntAct/BioGRID) [PMID 32296183]; FAM161A (IntAct/BioGRID) [PMID 32296183]; FAM161B (IntAct/BioGRID) [PMID 32296183]; FAM167A (BioGRID) [PMID 33961781]; FAM50B (IntAct/BioGRID) [PMID 32296183]; FAM89B (BioGRID) [PMID 33961781]; FAM90A1 (IntAct/BioGRID) [PMID 32296183]; FAM91A1 (IntAct) [PMID 34882091]; FAM9B (BioGRID) [PMID 33961781]; FAU (IntAct) [PMID 34882091]; FGF16 (IntAct/BioGRID) [PMID 32296183]; FHIP1A (IntAct) [PMID 34882091]; FHIP1B (IntAct/BioGRID/HPRD) [PMID 18799622, 32073997, 34882091]; FHIP2A (IntAct/BioGRID) [PMID 34882091]; FHIP2B (IntAct/BioGRID) [PMID 34882091]; FLII (IntAct) [PMID 34882091]; FLYWCH1 (IntAct/BioGRID) [PMID 32296183]; FNTB (IntAct/BioGRID) [PMID 26186194, 28514442, 33961781]; GARS1 (IntAct) [PMID 34882091]; GAS2L2 (IntAct/BioGRID) [PMID 32296183]; GEM (IntAct/BioGRID) [PMID 32296183]; GNB1 (IntAct) [PMID 34882091].
HOOK2 interacts with GOLGA5 (IntAct) [PMID 34882091]; GPKOW (IntAct/BioGRID) [PMID 32296183]; GPN1 (IntAct) [PMID 34882091]; GPR17 (BioGRID) [PMID 33961781]; GPR45 (BioGRID) [PMID 33961781]; HAUS1 (IntAct/BioGRID) [PMID 27107012]; HBB (IntAct) [PMID 34882091]; HDAC4 (IntAct/BioGRID) [PMID 32296183]; HLCS (IntAct) [PMID 34882091]; HMGA1 (IntAct) [PMID 34882091]; HNRNPL (BioGRID) [PMID 28611215]; HOOK1 (IntAct/BioGRID/HPRD) [PMID 18799622, 34882091]; HOOK3 (IntAct/BioGRID/HPRD) [PMID 18799622, 34882091]; HOXB5 (IntAct/BioGRID) [PMID 32296183]; HSP90B1 (IntAct) [PMID 34882091]; HSPH1 (IntAct) [PMID 34882091]; IFT52 (IntAct) [PMID 34882091]; IL16 (IntAct/BioGRID) [PMID 32296183]; ILVBL (BioGRID) [PMID 33961781]; INTU (IntAct) [PMID 34882091]; IPP (IntAct/BioGRID) [PMID 32296183]; IQCE (IntAct/BioGRID) [PMID 24722188]; ITSN2 (BioGRID) [PMID 22558309]; JPH1 (IntAct) [PMID 34882091]; JUN (IntAct) [PMID 20195357].
HOOK2 interacts with KANSL1 (IntAct/BioGRID) [PMID 21516116, 25416956]; KAT7 (IntAct/BioGRID/HPRD) [PMID 16189514]; KIAA0232 (IntAct) [PMID 34882091]; KIAA0408 (IntAct/BioGRID/HPRD) [PMID 16189514]; KIAA0753 (IntAct) [PMID 34882091]; KIAA1217 (IntAct) [PMID 34882091]; KIAA1671 (IntAct) [PMID 34882091]; KIF14 (IntAct) [PMID 34882091]; KIF5B (IntAct) [PMID 34882091]; KIF5C (IntAct) [PMID 34882091]; KIF7 (IntAct) [PMID 34882091]; KIF9 (IntAct/BioGRID) [PMID 32296183]; KLC1 (IntAct) [PMID 34882091]; KLC2 (IntAct) [PMID 34882091]; KLC4 (IntAct) [PMID 34882091]; KLK15 (IntAct/BioGRID) [PMID 21516116]; KRT1 (IntAct/BioGRID) [PMID 32296183]; KRT13 (IntAct) [PMID 34882091]; KRT222 (BioGRID) [PMID 33961781]; KRT3 (IntAct) [PMID 34882091]; KRT31 (IntAct) [PMID 34882091]; KRT77 (IntAct) [PMID 34882091]; KRT86 (IntAct) [PMID 34882091]; LDHA (IntAct) [PMID 34882091]; LENG1 (IntAct/BioGRID) [PMID 32296183].
HOOK2 interacts with LMNA (IntAct) [PMID 34882091]; LNX1 (IntAct/BioGRID) [PMID 32296183]; LPP (IntAct) [PMID 34882091]; LRGUK (IntAct/BioGRID) [PMID 32296183]; LRRC40 (IntAct) [PMID 34882091]; MAGED1 (IntAct) [PMID 34882091]; MAP3K21 (IntAct) [PMID 34882091]; MAPRE1 (BioGRID) [PMID 35271311]; MAX (BIND) [PMID 12808131]; MBD1 (IntAct) [PMID 34882091]; MCM10 (IntAct/BioGRID/HPRD) [PMID 16189514]; MCRS1 (IntAct/BioGRID) [PMID 32296183]; MDP1 (BioGRID) [PMID 28675297]; MFAP1 (IntAct/BioGRID) [PMID 32296183]; MIB1 (IntAct) [PMID 34882091]; MOCS1 (IntAct) [PMID 34882091]; MORN3 (IntAct/BioGRID) [PMID 32296183]; MPHOSPH9 (IntAct) [PMID 34882091]; MPPED2 (IntAct/BioGRID) [PMID 32296183]; MTCL1 (IntAct) [PMID 34882091]; MTCL2 (IntAct) [PMID 34882091]; MTMR4 (IntAct) [PMID 34882091]; MYC (BIND) [PMID 12808131]; MYLIP (IntAct/BioGRID) [PMID 32296183]; N4BP2 (IntAct) [PMID 34882091].
HOOK2 interacts with NAP1L4 (IntAct) [PMID 34882091]; NAV1 (IntAct) [PMID 34882091]; NCKAP5L (IntAct) [PMID 34882091]; NEDD1 (IntAct) [PMID 34882091]; NEK6 (IntAct/BioGRID) [PMID 32296183]; NFATC3 (IntAct) [PMID 34882091]; NIN (IntAct) [PMID 34882091]; NPAS1 (BioGRID) [PMID 33961781]; NPTXR (BioGRID) [PMID 33961781]; OAS1 (IntAct/BioGRID) [PMID 32296183]; OFD1 (IntAct) [PMID 34882091]; ORMDL3 (IntAct) [PMID 34882091]; P2RY10 (BioGRID) [PMID 33961781]; P2RY8 (BioGRID) [PMID 33961781]; P3H1 (IntAct/BioGRID) [PMID 28514442, 33961781]; PARP11 (IntAct/BioGRID) [PMID 32296183]; PATJ (IntAct) [PMID 34882091]; PCM1 (IntAct) [PMID 34882091]; PCNA (IntAct) [PMID 34882091]; PCNT (IntAct) [PMID 34882091]; PDE4DIP (IntAct) [PMID 34882091]; PDZRN3 (IntAct) [PMID 34882091]; PIBF1 (IntAct) [PMID 34882091]; PIMREG (IntAct/BioGRID) [PMID 26871637]; PJA1 (IntAct) [PMID 34882091].
HOOK2 interacts with PJA2 (IntAct) [PMID 34882091]; PKP1 (IntAct/BioGRID) [PMID 32296183]; PKP2 (IntAct/BioGRID) [PMID 32296183]; PLEKHA5 (IntAct) [PMID 34882091]; PLEKHG1 (IntAct) [PMID 34882091]; PNKD (IntAct/BioGRID) [PMID 26186194, 28514442]; POC5 (IntAct/BioGRID) [PMID 28514442, 33961781]; PPFIA1 (IntAct) [PMID 34882091]; PPP1R13B (IntAct) [PMID 34882091]; PPP1R18 (IntAct/BioGRID) [PMID 32296183]; PPP1R26 (IntAct/BioGRID) [PMID 32296183]; PPP2R3A (IntAct) [PMID 34882091]; PRDX4 (IntAct) [PMID 34882091]; PRPF18 (IntAct/BioGRID) [PMID 32296183]; PRPF31 (IntAct/BioGRID) [PMID 32296183]; PRR35 (IntAct/BioGRID) [PMID 32296183]; PSMA1 (IntAct/BioGRID) [PMID 32296183]; PSMF1 (BioGRID/HPRD) [PMID 16189514]; PTGER3 (IntAct/BioGRID) [PMID 26186194, 28514442, 33961781]; RABGEF1 (IntAct/BioGRID) [PMID 32296183]; RALBP1 (IntAct/BioGRID/HPRD) [PMID 16189514, 31980649, 32296183]; RBM41 (IntAct/BioGRID) [PMID 32296183]; RCOR3 (IntAct/BioGRID) [PMID 32296183]; RGPD5 (IntAct) [PMID 34882091]; RGPD6 (IntAct) [PMID 34882091].
HOOK2 interacts with RGS8 (IntAct/BioGRID) [PMID 32296183]; RIBC2 (IntAct/BioGRID/HPRD) [PMID 16189514]; RITA1 (IntAct/BioGRID) [PMID 21516116]; RNF169 (IntAct/BioGRID) [PMID 32296183]; RNF6 (BioGRID) [PMID 26871637]; RPL12 (IntAct) [PMID 34882091]; RPL34 (IntAct) [PMID 34882091]; RPL37 (IntAct) [PMID 34882091]; RPN1 (IntAct) [PMID 34882091]; RPS18 (IntAct) [PMID 34882091]; RPS25 (IntAct) [PMID 34882091]; RPS6KB1 (IntAct) [PMID 34882091]; RRP1 (IntAct) [PMID 34882091]; SCNM1 (IntAct/BioGRID) [PMID 32296183]; SEC11A (IntAct) [PMID 34882091]; SEC16A (IntAct) [PMID 34882091]; SELENOH (IntAct) [PMID 34882091]; SFXN1 (IntAct) [PMID 34882091]; SH2D4A (IntAct/BioGRID) [PMID 32296183]; SIGLECL1 (IntAct/BioGRID) [PMID 28514442, 33961781]; SIPA1L1 (IntAct) [PMID 34882091]; SIPA1L2 (IntAct) [PMID 34882091]; SIPA1L3 (IntAct) [PMID 34882091]; SLC7A5 (IntAct) [PMID 34882091]; SMARCB1 (IntAct/BioGRID) [PMID 27229929].
HOOK2 interacts with SMC3 (IntAct) [PMID 34882091]; SMG7 (IntAct) [PMID 34882091]; SNW1 (IntAct/BioGRID) [PMID 32296183]; SPATC1L (IntAct/BioGRID) [PMID 32296183]; SPICE1 (IntAct) [PMID 34882091]; SREK1IP1 (IntAct) [PMID 34882091]; SSX2IP (IntAct) [PMID 34882091]; ST3GAL6 (HPRD) [PMID 18799622]; ST6GAL1 (IntAct/BioGRID) [PMID 28514442, 33961781]; ST8SIA1 (IntAct/BioGRID) [PMID 26186194, 28514442, 33961781]; SUMO2 (IntAct) [PMID 34882091]; SUV39H1 (IntAct/BioGRID) [PMID 21516116, 25416956, 32296183]; SYT17 (IntAct/BioGRID) [PMID 32296183]; SYT6 (IntAct/BioGRID) [PMID 32296183]; TBC1D22B (IntAct/BioGRID) [PMID 32296183]; TBC1D30 (IntAct/BioGRID) [PMID 32296183]; TBK1 (IntAct) [PMID 34882091]; TCEANC (IntAct/BioGRID) [PMID 32296183]; TCHP (IntAct/BioGRID) [PMID 32296183]; TNFSF13B (IntAct/BioGRID) [PMID 26186194, 28514442, 30833792, 33961781]; TPM3 (IntAct/BioGRID) [PMID 21516116]; TRIM25 (BioGRID) [PMID 29117863]; TSC1 (IntAct/BioGRID) [PMID 21653829]; TSGA10 (IntAct/BioGRID) [PMID 32296183]; TSGA10IP (IntAct/BioGRID) [PMID 32296183].
HOOK2 interacts with TTC23 (IntAct/BioGRID) [PMID 32296183]; TTLL5 (IntAct) [PMID 34882091]; UBE2N (IntAct) [PMID 34882091]; UBXN6 (BioGRID) [PMID 33961781]; USP2 (IntAct/BioGRID/HPRD) [PMID 16189514, 32296183]; USP54 (IntAct) [PMID 34882091]; USP9X (IntAct) [PMID 34882091]; UTP14A (IntAct/BioGRID/HPRD) [PMID 16189514, 31515488]; UTP14C (IntAct/BioGRID) [PMID 25416956, 31515488, 32296183]; VPS16 (BioGRID/HPRD) [PMID 18799622]; VPS33A (BioGRID) [PMID 29778605]; VPS41 (BioGRID) [PMID 18799622]; VPS51 (IntAct) [PMID 34882091]; WASHC2C (IntAct) [PMID 34882091]; WDR83 (IntAct) [PMID 34882091]; WHAMMP3 (BioGRID) [PMID 33961781]; XPO1 (BioGRID) [PMID 26673895]; XRCC3 (IntAct/BioGRID) [PMID 26496610]; YBX3 (IntAct) [PMID 34882091]; ZBTB47 (IntAct/BioGRID) [PMID 21516116, 32296183]; ZC2HC1C (IntAct/BioGRID) [PMID 25416956, 32296183]; ZC3H14 (BioGRID) [PMID 19273536]; ZFP1 (IntAct/BioGRID) [PMID 32296183]; ZFYVE26 (IntAct/BioGRID) [PMID 32296183]; ZGPAT (IntAct/BioGRID) [PMID 32296183].
HOOK2 interacts with ZNF107 (IntAct/BioGRID) [PMID 32296183]; ZNF250 (IntAct/BioGRID/HPRD) [PMID 16189514, 32296183]; ZNF35 (IntAct/BioGRID) [PMID 32296183]; ZNF417 (IntAct/BioGRID) [PMID 32296183]; ZNF48 (IntAct/BioGRID) [PMID 32296183]; ZNF497 (IntAct/BioGRID) [PMID 32296183]; ZNF572 (IntAct/BioGRID) [PMID 32296183]; ZNF587 (IntAct/BioGRID) [PMID 32296183]; ZNF638 (IntAct/BioGRID/HPRD) [PMID 16189514]; ZNF648 (IntAct/BioGRID) [PMID 32296183]; ZNF835 (IntAct/BioGRID) [PMID 32296183]; ZNF844 (IntAct/BioGRID) [PMID 32296183]; ZRANB1 (BioGRID) [PMID 35944360].
HOOK2 is in a complex with AKTIP (IntAct/CORUM) [PMID 14681455, 18799622, 32073997, 34882091]; FHIP1B (IntAct/CORUM) [PMID 14681455, 18799622, 32073997, 34882091]; FHIP2A (IntAct) [PMID 14681455, 32073997, 34882091]; HOOK1 (IntAct/CORUM) [PMID 14681455, 18799622, 32073997, 34882091]; HOOK3 (IntAct/CORUM) [PMID 14681455, 18799622, 32073997, 34882091]; KLC3 (CORUM) [PMID 28003339]; LRGUK (CORUM) [PMID 28003339]; PARD3 (CORUM) [PMID 27624926]; PARD6A (CORUM) [PMID 27624926]; PCM1 (CORUM) [PMID 21998199]; PRKCI (CORUM) [PMID 27624926]; RAB8A (CORUM) [PMID 21998199]; RIMBP3 (CORUM) [PMID 28003339]; VPS16 (CORUM) [PMID 18799622]; VPS41 (CORUM) [PMID 18799622].